Disease: intracranial thrombosis
Species: Xenopus laevis
Database: Alliance of Genome Resources disease annotations
Description: Formation or presence of a blood clot (THROMBUS) in a blood vessel within the SKULL. Intracranial thrombosis can lead to thrombotic occlusions and BRAIN INFARCTION. The majority of the thrombotic occlusions are associated with ATHEROSCLEROSIS.
Identifier: DOID:4193
Synonyms: brain thromboses; brain thrombosis; Brain Thrombus; cerebral thromboses; Cerebral Thrombosis; cerebral thrombus
Parent terms: is a Intracranial Embolism and Thrombosis
Child terms with annotated genes: carotid artery thrombosis (2); intracranial sinus thrombosis (2)
Evidence codes: IEA electronic annotation

Associated genes (2):
- gpx3.S (glutathione peroxidase 3 S homeolog): implicated via orthology, IEA based on GPX3 (Hsa)
- gpx3.L (glutathione peroxidase 3 L homeolog): implicated via orthology, IEA based on GPX3 (Hsa)

Further genes annotated to more specific terms (2):
f3.L, f3.S
